DEFB118
Homo sapiens, miEAA, miRTarBase mature

microRNAs (9):
hsa-miR-129-5p, hsa-miR-335-5p, hsa-miR-124-3p, hsa-miR-6873-5p, hsa-miR-2115-3p, hsa-miR-361-5p, hsa-miR-6847-5p, hsa-miR-4257, hsa-miR-6885-3p
